# 3-beta-hydroxysteroid dehydrogenase (NAD+)/C4-decarboxylase activity

Organism: Mus musculus
Source: Gene Ontology annotations
Aspect: molecular function
Evidence codes: EXP inferred from experiment; IEA electronic annotation

Catalysis of the reaction: a 3-beta-hydroxysteroid-4-alpha-carboxylate + NAD+ = a 3-oxosteroid + CO2 + NADH.

Genes annotated directly (1):
- Nsdhl (NAD(P) dependent steroid dehydrogenase-like): enables, EXP PMID:10369263; EXP PMID:14567972; IEA

Identifier: GO:0102175
Parent terms: is a 3-beta-hydroxysteroid dehydrogenase [NAD(P)+]/C4-decarboxylase activity
